# EIF2B3

Organism: Homo sapiens
Source: miEAA, miRTarBase mature

microRNAs (3):
hsa-let-7b-5p hsa-miR-320a-3p hsa-miR-615-3p
